Disease: autoimmune hepatitis
Species: Homo sapiens
Database: Alliance of Genome Resources disease annotations
Description: An autoimmune disease of gastrointestinal tract that results in inflammation located in liver caused by the body's immune system attacking the liver cells.
Identifier: DOID:2048
Synonyms: autoimmune chronic active hepatitis; autoimmune chronic hepatitides; Autoimmune Chronic Hepatitis; autoimmune hepatitides; autoimmune hepatitis with centrilobular necrosis
Parent terms: is a autoimmune disease of gastrointestinal tract; is a Chronic Hepatitis
Evidence codes: IAGP association of genotype and phenotype; IDA direct assay; IEA electronic annotation; IEP expression pattern; IMP mutant phenotype

Associated genes (22):
- KIR2DL2 (killer cell immunoglobulin like receptor, two Ig domains and long cytoplasmic tail 2): implicated, IAGP PMID:26890333
- IL2 (interleukin 2): marker, IEP PMID:29233784; IEP PMID:29323192
- PDCD1 (programmed cell death 1): implicated, IDA PMID:23869988
- IL4 (interleukin 4): marker, IEP PMID:30034292 | implicated, IAGP PMID:26735262
- CYP2D6 (cytochrome P450 family 2 subfamily D member 6 (gene/pseudogene)): implicated, IMP PMID:3186722; IDA PMID:10435724
- VDR (vitamin D receptor): implicated, IAGP PMID:15683428
- FAS (Fas cell surface death receptor): marker, IEP PMID:26429926
- F2 (coagulation factor II, thrombin): marker, IEP PMID:21711423 | implicated, IDA PMID:20821236
- VEGFA (vascular endothelial growth factor A): marker, IEP PMID:26615570
- ADIPOQ (adiponectin, C1Q and collagen domain containing): marker, IEP PMID:19301087
- PDIA3 (protein disulfide isomerase family A member 3): implicated, IDA PMID:20208391 | implicated via orthology, IEA based on Pdia3 (Rno)
- TNF (tumor necrosis factor): marker, IEP PMID:9047083
- HLA-DPB1 (major histocompatibility complex, class II, DP beta 1): implicated, IAGP PMID:30093645
- HRAS (HRas proto-oncogene, GTPase): implicated, IMP PMID:9195373
- CTLA4 (cytotoxic T-lymphocyte associated protein 4): implicated, IAGP PMID:30320190
- STAT4 (signal transducer and activator of transcription 4): implicated, IAGP PMID:23990947; IAGP PMID:28977835
- HLA-DQB1 (major histocompatibility complex, class II, DQ beta 1): implicated, IAGP PMID:17050030; IAGP PMID:20007077
- DNASE1 (deoxyribonuclease 1): marker, IEP PMID:28263100
- MIR155 (microRNA 155): marker, IEP PMID:29420849
- HLA-DRB1 (major histocompatibility complex, class II, DR beta 1): implicated, IAGP PMID:11182227; IAGP PMID:17050030; IAGP PMID:15763345; 1 more
- IL21 (interleukin 21): marker, IEP PMID:27386263
- ZFHX3 (zinc finger homeobox 3): marker, IEP PMID:20534899
